regulation of cell adhesion molecule production
Sus scrofa, Gene Ontology annotations

Any process that modulates the rate, frequency or extent of cell adhesion molecule production. Cell adhesion molecule production is the appearance of a cell adhesion molecule as a result of its biosynthesis or a decrease in its catabolism.

Identifier: GO:0060353
Parent terms: is a regulation of cellular process
Regulates: regulates cell adhesion molecule production
Child terms with annotated genes: negative regulation of cell adhesion molecule production (2)
Aspect: biological process
Evidence codes: IEA electronic annotation

Genes annotated directly (1):
- FUT7 (fucosyltransferase 7): involved in, IEA

Further genes annotated to more specific terms (2):
- NOTCH1 (notch receptor 1)
- NOTCH4 (notch receptor 4)
